Adrenal cortical steroids causing adverse effects in therapeutic use
Homo sapiens, Enrichr library PheWeb 2019

Set type: genes mapped to variants associated with a trait
Resource: http://pheweb.sph.umich.edu/

Genes (14):
ABTB3, BRINP3, CSMD1, DNAH8, LAMA4, LINC01548, P3H2, PMFBP1, PRKCQ, RFC3, SOCS5, STK31, TENM1, ZNF608
